# histone H4K5ac reader activity

Organism: Canis lupus familiaris
Source: Gene Ontology annotations
Aspect: molecular function
Evidence codes: IEA electronic annotation; ISS sequence or structural similarity

A histone reader that recognizes a histone H4 acetylated at lysine 5.

Genes annotated directly (1):
- BRD2 (bromodomain containing 2): enables, ISS; IEA

Identifier: GO:0140012
Parent terms: is a histone H4 reader activity
